# Bicuspid aortic valve

Organism: Homo sapiens
Source: Human Phenotype Ontology gene annotations

The presence of an aortic valve with two instead of the normal three cusps (flaps). Bicuspid aortic valvue is a malformation of a commissure (small space between the attachment of each cusp to the aortic wall) and the adjacent parts of the two corresponding cusps forming a raphe (the fused area of the two underdeveloped cusps turning into a malformed commissure between both cusps; the raphe is a fibrous ridge that extends from the commissure to the free edge of the two underdeveloped, conjoint cusps).

Genes with this phenotype in their diseases (126):
- FLNA (filamin A): cardiac valvular dysplasia, X-linked (OMIM:314400, very rare); heterotopia, periventricular, X-linked dominant (OMIM:300049, 1/11); FLNA-related X-linked myxomatous valvular dysplasia (ORPHA:555877, occasional)
- TGFB3 (transforming growth factor beta 3): Familial thoracic aortic aneurysm and aortic dissection (ORPHA:91387, occasional)
- AGO2 (argonaute RISC catalytic component 2): Lessel-Kreienkamp syndrome (OMIM:619149, 1/21)
- ARHGAP31 (Rho GTPase activating protein 31): Adams-Oliver syndrome 1 (OMIM:100300)
- SLC25A24 (solute carrier family 25 member 24): Fontaine progeroid syndrome (OMIM:612289, 1/4)
- LIMK1 (LIM domain kinase 1): Williams syndrome (ORPHA:904, occasional)
- YY1AP1 (YY1 associated protein 1): grange syndrome (OMIM:602531, occasional)
- OGT (O-linked N-acetylglucosamine (GlcNAc) transferase): intellectual developmental disorder, X-linked 106 (OMIM:300997, 1/2)
- MYH11 (myosin heavy chain 11): aortic aneurysm, familial thoracic 4 (OMIM:132900); Familial thoracic aortic aneurysm and aortic dissection (ORPHA:91387, occasional)
- RAI1 (retinoic acid induced 1): PMP22-RAI1 contiguous gene duplication syndrome (ORPHA:477817, occasional)
- KANSL1 (KAT8 regulatory NSL complex subunit 1): Koolen-de Vries syndrome (OMIM:610443, occasional)
- ZFX (zinc finger protein X-linked): intellectual developmental disorder, X-linked, syndromic 37 (OMIM:301118, 1/14)
- KIF3B (kinesin family member 3B): retinitis pigmentosa 89 (OMIM:618955, 1/6)
- TMEM270 (transmembrane protein 270): Williams syndrome (ORPHA:904, occasional)
- EFEMP2 (EGF-like fibulin extracellular matrix protein 2): Familial thoracic aortic aneurysm and aortic dissection (ORPHA:91387, occasional)
- NAA10 (N-alpha-acetyltransferase 10, NatA catalytic subunit): Ogden syndrome (OMIM:300855, 1/8); microphthalmia, syndromic 1 (OMIM:309800)
- EIF4H (eukaryotic translation initiation factor 4H): Williams syndrome (ORPHA:904, occasional)
- SKIC3 (SKI3 subunit of superkiller complex): Trichohepatoenteric syndrome (ORPHA:84064, very rare)
- MFAP5 (microfibril associated protein 5): Familial thoracic aortic aneurysm and aortic dissection (ORPHA:91387, occasional)
- PRKG1 (protein kinase cGMP-dependent 1): Familial thoracic aortic aneurysm and aortic dissection (ORPHA:91387, occasional)
- SRY (sex determining region Y): 45,X/46,XY mixed gonadal dysgenesis (ORPHA:1772, occasional)
- HEY2 (hes related family bHLH transcription factor with YRPW motif 2): Familial thoracic aortic aneurysm and aortic dissection (ORPHA:91387, occasional)
- SMAD2 (SMAD family member 2): Loeys-Dietz syndrome 6 (OMIM:619656, 1/1); Familial thoracic aortic aneurysm and aortic dissection (ORPHA:91387, occasional)
- BUD23 (BUD23 rRNA methyltransferase and ribosome maturation factor): Williams syndrome (ORPHA:904, occasional)
- CREBBP (CREB binding lysine acetyltransferase): Rubinstein-Taybi syndrome due to 16p13.3 microdeletion (ORPHA:353281, very rare); Rubinstein-Taybi syndrome due to CREBBP mutations (ORPHA:353277, very rare)
- NOTCH3 (notch receptor 3): lateral meningocele syndrome (OMIM:130720, 1/6)
- MMP2 (matrix metallopeptidase 2): Multicentric osteolysis-nodulosis-arthropathy spectrum (ORPHA:371428, occasional)
- MYH7 (myosin heavy chain 7): dilated cardiomyopathy 1S (OMIM:613426, occasional)
- NCF1 (neutrophil cytosolic factor 1): Williams syndrome (ORPHA:904, occasional)
- TGFB2 (transforming growth factor beta 2): Loeys-Dietz syndrome 4 (OMIM:614816, 3/31); Familial thoracic aortic aneurysm and aortic dissection (ORPHA:91387, occasional)
- KDM6B (lysine demethylase 6B): neurodevelopmental disorder with coarse facies and mild distal skeletal abnormalities (OMIM:618505, 1/1)
- ABCC9 (ATP binding cassette subfamily C member 9): hypertrichotic osteochondrodysplasia Cantu type (OMIM:239850)
- BBS2 (Bardet-Biedl syndrome 2): Bardet-Biedl syndrome 2 (OMIM:615981, occasional)
- CCNQ (cyclin Q): syndactyly-telecanthus-anogenital and renal malformations syndrome (OMIM:300707, 1/6)
- SMAD3 (SMAD family member 3): aneurysm-osteoarthritis syndrome (OMIM:613795, 1/33); Familial thoracic aortic aneurysm and aortic dissection (ORPHA:91387, occasional)
- THSD4 (thrombospondin type 1 domain containing 4): aortic aneurysm, familial thoracic 12 (OMIM:619825, 1/11); Familial thoracic aortic aneurysm and aortic dissection (ORPHA:91387, occasional)
- FDFT1 (farnesyl-diphosphate farnesyltransferase 1): squalene synthase deficiency (OMIM:618156, 1/3)
- CHST3 (carbohydrate sulfotransferase 3): Larsen-like syndrome, B3GAT3 type (OMIM:245600)
- NKX2-5 (NK2 homeobox 5): Familial bicuspid aortic valve (ORPHA:402075, obligate)
- FOXE3 (forkhead box E3): Familial thoracic aortic aneurysm and aortic dissection (ORPHA:91387, occasional)
- MAT2A (methionine adenosyltransferase 2A): Familial thoracic aortic aneurysm and aortic dissection (ORPHA:91387, occasional)
- TGFBR2 (transforming growth factor beta receptor 2): Familial thoracic aortic aneurysm and aortic dissection (ORPHA:91387, occasional)
- TGFBR1 (transforming growth factor beta receptor 1): Loeys-Dietz syndrome 1 (OMIM:609192, 1/8); Familial thoracic aortic aneurysm and aortic dissection (ORPHA:91387, occasional)
- LZTR1 (leucine zipper like post translational regulator 1): Noonan syndrome 2 (OMIM:605275, 2/20)
- NOTCH1 (notch receptor 1): Familial bicuspid aortic valve (ORPHA:402075, obligate); aortic valve disease 1 (OMIM:109730, 9/13)
- SKIC2 (SKI2 subunit of superkiller complex): Trichohepatoenteric syndrome (ORPHA:84064, very rare)
- EDNRA (endothelin receptor type A): mandibulofacial dysostosis with alopecia (OMIM:616367, 1/4)
- SMC3 (structural maintenance of chromosomes 3): Cornelia de Lange syndrome 3 (OMIM:610759, 2/16)
- SMAD4 (SMAD family member 4): Familial thoracic aortic aneurysm and aortic dissection (ORPHA:91387, occasional)
- TBL2 (transducin beta like 2): Williams syndrome (ORPHA:904, occasional)
- SNIP1 (Smad nuclear interacting protein 1): psychomotor retardation, epilepsy, and craniofacial dysmorphism (OMIM:614501)
- PUF60 (poly(U) binding splicing factor 60): Intellectual disability-cardiac anomalies-short stature-joint laxity syndrome (ORPHA:508498, occasional)
- LRRC7 (leucine rich repeat containing 7): autosomal dominant intellectual developmental disorder 77 (OMIM:621415, 1/1)
- NADSYN1 (NAD synthetase 1): vertebral, cardiac, renal, and limb defects syndrome 3 (OMIM:618845, 1/3)
- GATA5 (GATA binding protein 5): Familial bicuspid aortic valve (ORPHA:402075, obligate); congenital heart defects, multiple types, 5 (OMIM:617912)
- KDM6A (lysine demethylase 6A): Kabuki syndrome 1 (OMIM:147920, 1/20)
- CBL (Cbl proto-oncogene): CBL-related disorder (OMIM:613563)
- PPM1D (protein phosphatase, Mg2+/Mn2+ dependent 1D): intellectual developmental disorder with gastrointestinal difficulties and high pain threshold (OMIM:617450, 1/14)
- ZEB2 (zinc finger E-box binding homeobox 2): Mowat-Wilson syndrome due to a ZEB2 point mutation (ORPHA:261552, occasional); Mowat-Wilson syndrome due to monosomy 2q22 (ORPHA:261537, occasional)
- ZMYM3 (zinc finger MYM-type containing 3): intellectual developmental disorder, X-linked 112 (OMIM:301111, 2/3)
- VPS37D (VPS37D subunit of ESCRT-I): Williams syndrome (ORPHA:904, occasional)
- MMP14 (matrix metallopeptidase 14): Multicentric osteolysis-nodulosis-arthropathy spectrum (ORPHA:371428, occasional)
- MYLK (myosin light chain kinase): Familial thoracic aortic aneurysm and aortic dissection (ORPHA:91387, occasional)
- GTF2IRD1 (GTF2I repeat domain containing 1): Williams syndrome (ORPHA:904, occasional)
- LRPPRC (leucine rich pentatricopeptide repeat containing): congenital lactic acidosis, Saguenay-Lac-Saint-Jean type (OMIM:220111, 1/10)
- BCAS3 (BCAS3 microtubule associated cell migration factor): Hengel-Maroofian-Schols syndrome (OMIM:619641, 2/15)
- B3GAT3 (beta-1,3-glucuronyltransferase 3): Larsen-like syndrome, B3GAT3 type (OMIM:245600)
- POLR1A (RNA polymerase I subunit A): acrofacial dysostosis Cincinnati type (OMIM:616462, 1/1)
- ACTB (actin beta): Baraitser-Winter syndrome 1 (OMIM:243310)
- DPF2 (double PHD fingers 2): Coffin-Siris syndrome 7 (OMIM:618027, 1/8)
- RFC2 (replication factor C subunit 2): Williams syndrome (ORPHA:904, occasional)
- UGGT1 (UDP-glucose glycoprotein glucosyltransferase 1): Congenital disorder of glycosylation, type IICC (OMIM:621381, 1/1)
- SCAF4 (SR-related CTD associated factor 4): Fliedner-Zweier syndrome (OMIM:620511, 1/5)
- FBN2 (fibrillin 2): congenital contractural arachnodactyly (OMIM:121050)
- ELN (elastin): Williams syndrome (ORPHA:904, occasional); Williams-Beuren syndrome (OMIM:194050); Familial thoracic aortic aneurysm and aortic dissection (ORPHA:91387, occasional)
- GJA8 (gap junction protein alpha 8): chromosome 1q21.1 deletion syndrome (OMIM:612474, 1/21)
- NXN (nucleoredoxin): robinow syndrome, autosomal recessive 2 (OMIM:618529, 1/3)
- B3GALT6 (beta-1,3-galactosyltransferase 6): spondyloepimetaphyseal dysplasia with joint laxity, type 1, with or without fractures (OMIM:271640)
- NFE2L2 (NFE2 like bZIP transcription factor 2): immunodeficiency, developmental delay, and hypohomocysteinemia (OMIM:617744, 1/4)
- IFT122 (intraflagellar transport 122): cranioectodermal dysplasia 1 (OMIM:218330)
- RPL26 (ribosomal protein L26): Diamond-Blackfan anemia 11 (OMIM:614900, 1/1)
- BCOR (BCL6 corepressor): microphthalmia, syndromic 1 (OMIM:309800)
- LOX (lysyl oxidase): aortic aneurysm, familial thoracic 10 (OMIM:617168, 3/10); Familial thoracic aortic aneurysm and aortic dissection (ORPHA:91387, occasional)
- FOXF1 (forkhead box F1): alveolar capillary dysplasia with misalignment of pulmonary veins (OMIM:265380, 4/51); Congenital alveolar capillary dysplasia (ORPHA:210122, occasional)
- GTF2I (general transcription factor IIi): Williams syndrome (ORPHA:904, occasional)
- CAPN15 (calpain 15): oculogastrointestinal-neurodevelopmental syndrome (OMIM:619318, 1/5)
- TRAF7 (TNF receptor associated factor 7): cardiac, facial, and digital anomalies with developmental delay (OMIM:618164, 6/42)
- RAC1 (Rac family small GTPase 1): intellectual developmental disorder, autosomal dominant 48 (OMIM:617751, 1/5); Microcephaly-corpus callosum and cerebellar vermis hypoplasia-facial dysmorphism-intellectual disability syndrome (ORPHA:500159, occasional)
- SPTBN1 (spectrin beta, non-erythrocytic 1): developmental delay, impaired speech, and behavioral abnormalities (OMIM:619475, 1/29)
- KMT2D (lysine methyltransferase 2D): Kabuki syndrome 1 (OMIM:147920, 1/20)
- ADAMTS19 (ADAM metallopeptidase with thrombospondin type 1 motif 19): cardiac valvular dysplasia 2 (OMIM:620067, 1/4)
- ACTA2 (actin alpha 2, smooth muscle): Familial thoracic aortic aneurysm and aortic dissection (ORPHA:91387, occasional)
- ROBO4 (roundabout guidance receptor 4): aortic valve disease 3 (OMIM:618496, 10/15); Familial bicuspid aortic valve (ORPHA:402075, obligate)
- MED16 (mediator complex subunit 16): Guillouet-Gordon syndrome (OMIM:621220, 1/20)
- EP300 (EP300 lysine acetyltransferase): Rubinstein-Taybi syndrome due to EP300 haploinsufficiency (ORPHA:353284, very rare)
- SMAD6 (SMAD family member 6): aortic valve disease 2 (OMIM:614823, 9/22); Familial bicuspid aortic valve (ORPHA:402075, obligate)
- DOHH (deoxyhypusine hydroxylase): neurodevelopmental disorder with microcephaly, cerebral atrophy, and visual impairment (OMIM:620066, 1/5)
- HNRNPK (heterogeneous nuclear ribonucleoprotein K): Neurodevelopmental disorder-craniofacial dysmorphism-cardiac defect-skeletal anomalies syndrome due to a point mutation (ORPHA:453504, occasional); Neurodevelopmental disorder-craniofacial dysmorphism-cardiac defect-skeletal anomalies syndrome due to 9q21.3 microdeletion (ORPHA:352665, occasional)
- WDR83OS (WD repeat domain 83 opposite strand): neurodevelopmental disorder with variable familial hypercholanemia (OMIM:621016, 1/3)
- CLIP2 (CAP-Gly domain containing linker protein 2): Williams syndrome (ORPHA:904, occasional)
- TAF2 (TATA-box binding protein associated factor 2): microcephaly-thin corpus callosum-intellectual disability syndrome (OMIM:615599, 1/4); Microcephaly-thin corpus callosum-intellectual disability syndrome (ORPHA:397951, occasional)
- ZNF462 (zinc finger protein 462): Weiss-Kruszka syndrome (OMIM:618619, 1/24)
- PACS1 (phosphofurin acidic cluster sorting protein 1): Schuurs-Hoeijmakers syndrome (OMIM:615009); Schuurs-Hoeijmakers syndrome (ORPHA:329224, occasional)
- MAP3K7 (mitogen-activated protein kinase kinase kinase 7): frontometaphyseal dysplasia 2 (OMIM:617137)
- PPP1R13L (protein phosphatase 1 regulatory subunit 13 like): arrhythmogenic cardiomyopathy with variable ectodermal abnormalities (OMIM:620519, 1/14)
- BAZ1B (bromodomain adjacent to zinc finger domain 1B): Williams syndrome (ORPHA:904, occasional)
- DNAJC30 (DnaJ heat shock protein family (Hsp40) member C30): Williams syndrome (ORPHA:904, occasional)
- FKBP6 (FKBP prolyl isomerase family member 6 (inactive)): Williams syndrome (ORPHA:904, occasional)
- WT1 (WT1 transcription factor): Meacham Winn Culler Syndrome (OMIM:608978, 1/13)
- SGO1 (shugoshin 1): chronic atrial and intestinal dysrhythmia (OMIM:616201, 1/17)
- STX1A (syntaxin 1A): Williams syndrome (ORPHA:904, occasional)
- ADA2 (adenosine deaminase 2): Sneddon syndrome (ORPHA:820, occasional); Sneddon syndrome (OMIM:182410, 1/1)
- MYOCD (myocardin): megabladder, congenital (OMIM:618719, 1/14)
- GJA5 (gap junction protein alpha 5): chromosome 1q21.1 deletion syndrome (OMIM:612474, 1/21)
- GTF2IRD2 (GTF2I repeat domain containing 2): Williams syndrome (ORPHA:904, occasional)
- FBN1 (fibrillin 1): Marfan syndrome (OMIM:154700, 1/58); stiff skin syndrome (OMIM:184900, 1/8); Familial thoracic aortic aneurysm and aortic dissection (ORPHA:91387, occasional)
- H3-3A (H3.3 histone A): Bryant-Li-Bhoj neurodevelopmental syndrome 1 (OMIM:619720, 1/33)
- PPP2R5D (protein phosphatase 2 regulatory subunit B'delta): Houge-Janssens syndrome type 1 (ORPHA:457279, very rare)
- WAC (WW domain containing adaptor with coiled-coil): Facial dysmorphism-developmental delay-behavioral abnormalities syndrome due to 10p11.21p12.31 microdeletion (ORPHA:284169, occasional)
- GATA6 (GATA binding protein 6): atrial septal defect 9 (OMIM:614475, 1/4)
- RAP1B (RAP1B, member of RAS oncogene family): thrombocytopenia 11 with multiple congenital anomalies and dysmorphic facies (OMIM:620654, 1/4)
- MCTP2 (multiple C2 and transmembrane domain containing 2): Distal deletion 15q syndrome (ORPHA:1596, frequent)
- MLXIPL (MLX interacting protein like): Williams-Beuren syndrome (OMIM:194050)
- TAB2 (TGF-beta activated kinase 1 (MAP3K7) binding protein 2): congenital heart defects, multiple types, 2 (OMIM:614980, 1/2)
- KDM2B (lysine demethylase 2B): neurodevelopmental disorder with congenital cardiac defects and variable renal and ocular abnormalities (OMIM:621474, 1/2)
- METTL27 (methyltransferase like 27): Williams syndrome (ORPHA:904, occasional)

Genes in whose patients this phenotype was looked for and not seen (4):
- EMILIN1 (elastin microfibril interfacer 1): arterial tortuosity-bone fragility syndrome (OMIM:620908, 0/6)
- H3-3B (H3.3 histone B): Bryant-Li-Bhoj neurodevelopmental syndrome 2 (OMIM:619721, 0/13)
- NIPBL (NIPBL cohesin loading factor): Cornelia de Lange syndrome 1 (OMIM:122470, 0/24)
- TGFBR2 : Loeys-Dietz syndrome 2 (OMIM:610168, 0/1)

Identifier: HP:0001647
Synonyms: Aortic valve has two leaflets rather than three
Parent terms: is a Abnormal aortic valve cusp morphology
